Gene class: Single cell expression cluster 92: NK-cells & T-cells - Adaptive immunity: Cytotoxicity
Species: Homo sapiens
Database: Human Protein Atlas

Genes (312):
ABHD17A, ABI3, ADAMTS17, ADGRG5, AGK, AKAP17A, AKAP5, AKNA, ALG12, AOAH, APOBEC3G, APOBEC3H, APOL6, ARAP2, AREG, ARHGAP45, ARHGAP9, ARHGEF1, ARHGEF7, ARL4C, ASB1, ASTL, ATP8A1, AXIN1, BIN2,
BRD1, BRPF1, BTN2A1, BTN3A1, BTN3A2, BTN3A3, C1orf141, C20orf204, C2CD4D, CARD11, CBLB, CCDC88C, CCL3, CCL4, CCL4L2, CCL5, CD160, CD244, CD247, CD300A, CD7, CD8A, CD8B, CD96, CDK17,
CEMIP2, CEP78, CHST12, CLDND1, CLEC2B, CMC1, CMIP, CNOT2, CORO1A, CREM, CRTAM, CRY1, CSF2, CST7, CTSW, DEF6, DENND1C, DENND2D, DGKQ, DIP2A, DNAAF2, DOK2, DPP9, DRAXIN, DTHD1,
DUSP10, DUSP2, ENSG00000255641, EOMES, EPG5, FAM177A1, FASLG, FBXO6, FCRL6, FCRLB, FGFBP2, FGFR1OP2, FSD1, FXYD5, FYN, GAB3, GBP5, GK5, GNLY, GOLGA8A, GOLGA8O, GOLGA8R, GPHRB, GPN1, GPR15,
GPR68, GXYLT1, GZMA, GZMH, GZMK, GZMM, HAVCR2, HCST, HELZ, HLA-F, HNRNPUL1, HOXA9, HSH2D, IFFO2, IFITM5, IFNG, IFNL1, IL12RB1, IL12RB2, IL21R, IL23R, IL2RB, IL3, IQGAP2, ITGA4,
ITGAD, ITGAE, ITGAL, ITGB7, JAK1, JMY, KANSL3, KCTD9, KIR2DL1, KIR2DL3, KIR2DL4, KIR2DS4, KLHDC4, KLRB1, KLRC1, KLRC2, KLRD1, KLRF1, KLRF2, KLRG1, KRT81, KRT83, KRT86, KRTAP4-3, LIM2,
LTA, LZTFL1, MAPRE2, MAT2B, MATK, METRNL, MORC1, MRFAP1L2, MROH1, MRPL10, MSL2, MYBL1, NAA50, NCALD, NCR2, NCR3, NFATC3, NKG7, NLRC3, NMUR1, NOL4L, NPRL2, OR2Z1, OR4D1, OSBPL5,
OTULIN, P2RY11, PAFAH2, PARP8, PATL2, PAXX, PDE4A, PDZD4, PIK3R1, PIP4K2A, PITPNC1, PIWIL3, PLAAT4, PLCXD2, PLEKHF1, POLG, PPIAL4C, PPIL2, PPP1R16B, PRF1, PRKCH, PRMT2, PRR5-ARHGAP8, PRR7, PSTPIP1,
PTGDR, PTH2, PTPN22, PTPN4, PTPN7, PTPRA, PVRIG, PYHIN1, PYROXD2, QPCTL, RAB11A, RAB29, RAB2B, RALGAPA1, RAP1GDS1, RASA2, RASAL3, RHEBL1, RINL, RMP64, RNF166, RNF167, RNF168, RNF213, RORC,
RPAP2, RUNX2, RUNX3, S100PBP, S1PR5, SACM1L, SAMD3, SCML4, SH2D1A, SH2D1B, SH2D2A, SHLD3, SIPA1, SLA2, SLC25A38, SLC35D1, SLC35E1, SLC38A1, SLFN12L, SLFN13, SMAP1, SMARCA2, SNAI3, STAT4, SUN2,
SUPV3L1, SYTL3, TARP, TBC1D10C, TBC1D31, TBX21, TEC, TENT4B, TERF2IP, TMC8, TMEM181, TMIGD2, TNFRSF18, TNFRSF25, TNFSF11, TNFSF14, TOX2, TRAF3IP3, TRAPPC10, TRAPPC2, TRBV5-5, TRDC, TRDJ2, TRDV1, TRDV2,
TRERF1, TRGC2, TRGV10, TRGV11, TRGV2, TRGV3, TRGV4, TRGV5, TRGV8, TRGV9, TRPC4AP, TSEN54, TSPAN32, TTC13, TTC38, TXK, UBASH3B, USP28, VPREB1, VPS16, VPS26C, XCL1, XCL2, YAF2, YES1,
ZAP70, ZBED4, ZCCHC2, ZNF266, ZNF276, ZNF468, ZNF548, ZNF595, ZNF600, ZNF609, ZNF777, ZNF786
